microRNA set: heparan sulfate binding (GO:1904399)
Species: Mus musculus
Database: miEAA, GO Annotations indirect mature

microRNAs (7):
- mmu-miR-7b-5p
- mmu-miR-19b-3p
- mmu-miR-124-3p
- mmu-miR-143-3p
- mmu-miR-24-3p
- mmu-miR-149-5p
- mmu-miR-9-5p
